# larval lateral H tracheal branch

Organism: Drosophila melanogaster
Source: FlyBase phenotype annotations (phenotypic class, or the anatomical structure affected)

Ventrally directed secondary tracheal branch from the lateral trunk in the posterior of a segment.

Genes whose perturbation gives this phenotype (1):
- bnl (branchless): bnl<00857> PMID:10535739

Identifier: FBbt:00000382
Synonyms: h branch; LH
Parent terms: is a embryonic/larval lateral group tracheal branch
